Liver_Simon10_81genes
Homo sapiens, GeneSigDB

Table 2. Set of 81 genes modulated by the deregulation HIF1A in non-malignant liver tissue

Tissue: Liver
Study organism: Human
Platform: affy_U133Plus2
Source paper: PMID 20165955, Table21

Genes (59):
LOX, MET, CDKN1A, CORO1A, COL5A1, ALDOA, FAM162A, MMP9, ETS1, SOX9, TGFA, HIF1A, SERPINE1, TGFB1, BHLHE40, TGFB3, VIM, SPHK1, PKM, HRK, BNIP3, NT5E, SLC2A3, EGFR, FABP5P11,
EDN1, PDGFB, LOXL2, FLT1, ABCF2, KRT18, NDRG1, AKAP12, ANGPT2, ENG, TIMP1, KRT19, EGLN3, CXCR4, FN1, EPO, ADM, HK1, FHL1, CTPS1, ENO2, AK3, ITGA5, HK2, PRKCA,
CXCL8, TF, HMOX1, GJA1, MYC, ITPR1, TGM2, TAF9B, RET
